# COPI-mediated Anterograde Transport R-HSA-6807878

Organism: Homo sapiens
Source: Enrichr library Reactome 2022
Set type: genes taking part in a curated pathway
Resource: https://reactome.org/download-data

Genes (80):
- ACTR10 (actin related protein 10)
- ACTR1A (actin related protein 1A)
- ANK1 (ankyrin 1)
- ANK2 (ankyrin 2)
- ANK3 (ankyrin 3)
- ARCN1 (archain 1 coat protein complex I subunit delta)
- ARF3 (ARF GTPase 3)
- ARF4 (ARF GTPase 4)
- ARF5 (ARF GTPase 5)
- ARFGAP1 (ARF GTPase activating protein 1)
- ARFGAP2 (ARF GTPase activating protein 2)
- ARFGAP3 (ARF GTPase activating protein 3)
- BET1 (Bet1 golgi vesicular membrane trafficking protein)
- BET1L (Bet1 golgi vesicular membrane trafficking protein like)
- CAPZA1 (capping actin protein of muscle Z-line subunit alpha 1)
- CAPZA2 (capping actin protein of muscle Z-line subunit alpha 2)
- CAPZA3 (capping actin protein of muscle Z-line subunit alpha 3)
- CAPZB (capping actin protein of muscle Z-line subunit beta)
- CD55 (CD55 molecule (Cromer blood group))
- CD59 (CD59 molecule (CD59 blood group))
- COG1 (component of oligomeric golgi complex 1)
- COG2 (component of oligomeric golgi complex 2)
- COG3 (component of oligomeric golgi complex 3)
- COG4 (component of oligomeric golgi complex 4)
- COG5 (component of oligomeric golgi complex 5)
- COG6 (component of oligomeric golgi complex 6)
- COG7 (component of oligomeric golgi complex 7)
- COG8 (component of oligomeric golgi complex 8)
- COPA (coat protein complex I subunit alpha)
- COPB1 (coat protein complex I subunit beta 1)
- COPB2 (coat protein complex I subunit beta 2)
- COPE (coat protein complex I subunit epsilon)
- COPG1 (coat protein complex I subunit gamma 1)
- COPG2 (coat protein complex I subunit gamma 2)
- COPZ1 (coat protein complex I subunit zeta 1)
- COPZ2 (coat protein complex I subunit zeta 2)
- DCTN1 (dynactin subunit 1)
- DCTN2 (dynactin subunit 2)
- DCTN3 (dynactin subunit 3)
- DCTN4 (dynactin subunit 4)
- DCTN5 (dynactin subunit 5)
- DCTN6 (dynactin subunit 6)
- DYNC1H1 (dynein cytoplasmic 1 heavy chain 1)
- DYNC1I1 (dynein cytoplasmic 1 intermediate chain 1)
- DYNC1I2 (dynein cytoplasmic 1 intermediate chain 2)
- DYNC1LI1 (dynein cytoplasmic 1 light intermediate chain 1)
- DYNC1LI2 (dynein cytoplasmic 1 light intermediate chain 2)
- DYNLL1 (dynein light chain LC8-type 1)
- DYNLL2 (dynein light chain LC8-type 2)
- FOLR2 (folate receptor beta)
- GOLGA2 (golgin A2)
- GOLGB1 (golgin B1)
- GORASP1 (golgi reassembly stacking protein 1)
- GOSR1 (golgi SNAP receptor complex member 1)
- GOSR2 (golgi SNAP receptor complex member 2)
- INS (insulin)
- KDELR1 (KDEL endoplasmic reticulum protein retention receptor 1)
- KDELR2 (KDEL endoplasmic reticulum protein retention receptor 2)
- KDELR3 (KDEL endoplasmic reticulum protein retention receptor 3)
- NAPG (NSF attachment protein gamma)
- NAPSA (napsin A aspartic peptidase)
- NSF (N-ethylmaleimide sensitive factor, vesicle fusing ATPase)
- PTGES2 (prostaglandin E synthase 2)
- RAB1A (RAB1A, member RAS oncogene family)
- RAB1B (RAB1B, member RAS oncogene family)
- SPTA1 (spectrin alpha, erythrocytic 1)
- SPTAN1 (spectrin alpha, non-erythrocytic 1)
- SPTB (spectrin beta, erythrocytic)
- SPTBN1 (spectrin beta, non-erythrocytic 1)
- SPTBN2 (spectrin beta, non-erythrocytic 2)
- SPTBN4 (spectrin beta, non-erythrocytic 4)
- SPTBN5 (spectrin beta, non-erythrocytic 5)
- STX5 (syntaxin 5)
- TMED2 (transmembrane p24 trafficking protein 2)
- TMED3 (transmembrane p24 trafficking protein 3)
- TMED7 (transmembrane p24 trafficking protein 7)
- TMED9 (transmembrane p24 trafficking protein 9)
- TMEM115 (transmembrane protein 115)
- USO1 (USO1 vesicle transport factor)
- YKT6 (YKT6 vesicular SNARE protein)
